Gene set: 14735469-Table2
Species: Homo sapiens
Database: Harmonizome dataset GeneSigDB Published Gene Signatures
Study: PMID:14735469
Link: http://genesigdb.org/genesigdb/signaturedetail.jsp?signatureId=14735469-Table2
Set type: PubMedID
Association: gene-PubMedID associations by PubMedID of publication reporting gene signature
Measurement: association by data aggregation

Genes (50):
- ERBB2 (erb-b2 receptor tyrosine kinase 2)
- GJB1 (gap junction protein beta 1)
- TOP2A (DNA topoisomerase II alpha)
- MMP16 (matrix metallopeptidase 16)
- RNH1 (ribonuclease/angiogenin inhibitor 1)
- HSF4 (heat shock transcription factor 4)
- BARD1 (BRCA1 associated RING domain 1)
- CDK1 (cyclin dependent kinase 1)
- ITGA3 (integrin subunit alpha 3)
- MRPS9 (mitochondrial ribosomal protein S9)
- TSC22D1 (TSC22 domain family member 1)
- MEF2C (myocyte enhancer factor 2C)
- CASP7 (caspase 7)
- LIF (LIF interleukin 6 family cytokine)
- CHEK1 (checkpoint kinase 1)
- ITGA2 (integrin subunit alpha 2)
- MMP14 (matrix metallopeptidase 14)
- N4BP2L1 (NEDD4 binding protein 2 like 1)
- TBCC (tubulin folding cofactor C)
- NME1 (NME/NM23 nucleoside diphosphate kinase 1)
- IFITM1 (interferon induced transmembrane protein 1)
- VMP1 (vacuole membrane protein 1)
- SMARCA5 (SNF2 related chromatin remodeling ATPase 5)
- CCNF (cyclin F)
- ISG20 (interferon stimulated exonuclease gene 20)
- ATR (ATR checkpoint kinase)
- CEBPG (CCAAT enhancer binding protein gamma)
- SMARCC2 (SWI/SNF related BAF chromatin remodeling complex subunit C2)
- ACTA2 (actin alpha 2, smooth muscle)
- NRCAM (neuronal cell adhesion molecule)
- SSX4B (SSX family member 4B)
- PTEN (phosphatase and tensin homolog)
- MMP1 (matrix metallopeptidase 1)
- ITGA9 (integrin subunit alpha 9)
- TEAD1 (TEA domain transcription factor 1)
- RHOG (ras homolog family member G)
- TNF (tumor necrosis factor)
- LAMC1 (laminin subunit gamma 1)
- SAXO1 (stabilizer of axonemal microtubules 1)
- TGFBR3 (transforming growth factor beta receptor 3)
- SLC7A5 (solute carrier family 7 member 5)
- CCN2 (cellular communication network factor 2)
- ITGA8 (integrin subunit alpha 8)
- VEGFA (vascular endothelial growth factor A)
- IRF7 (interferon regulatory factor 7)
- ERAP1 (endoplasmic reticulum aminopeptidase 1)
- FAS (Fas cell surface death receptor)
- COL8A1 (collagen type VIII alpha 1 chain)
- TGFB2 (transforming growth factor beta 2)
- CDK5 (cyclin dependent kinase 5)
